type 3 melanocortin receptor binding (GO:0031781)
Homo sapiens, miEAA, GO Annotations indirect mature

microRNAs (3):
- hsa-miR-21-5p
- hsa-miR-335-5p
- hsa-miR-488-3p
